Notch-2 receptor (NOTCH2)
Therapeutic Target Database, clinical trial target

Gene: NOTCH2
Synonyms: hN2; Notch 2 intracellular domain; Notch 2; Neurogenic locus notch homolog protein 2
Class: Notch protein
Function: Upon ligand activation through the released notch intracellular domain (NICD) it forms a transcriptional activator complex with RBPJ/RBPSUH and activates genes of the enhancer of split locus. Affects the implementation of differentiation, proliferation and apoptotic programs. Involved in bone remodeling and homeostasis. In collaboration with RELA/p65 enhances NFATc1 promoter activity and positively regulates RANKL-induced osteoclast differentiation. Positively regulates self-renewal of liver cancer cells. Functions as a receptor for membrane-bound ligands Jagged-1 (JAG1), Jagged-2 (JAG2) and Delta-1 (DLL1) to regulate cell-fate determination.

Drugs by highest clinical status
Phase 2: Tarextumab (modulator)
